Organism: Homo sapiens
Source: Probes & Drugs

Targets (19):
- PSMA2 (proteasome 20S subunit alpha 2): biochemical pActivity 8.32
- PSMB6 (proteasome 20S subunit beta 6): biochemical pActivity 8.32
- PSMA8 (proteasome 20S subunit alpha 8): biochemical pActivity 8.32
- PSMB2 (proteasome 20S subunit beta 2): covalent; biochemical pActivity 8.32
- PSMB11 (proteasome subunit beta 11): biochemical pActivity 8.32
- PSMA6 (proteasome 20S subunit alpha 6): biochemical pActivity 8.32
- PSMA3 (proteasome 20S subunit alpha 3): biochemical pActivity 8.32
- PSMB3 (proteasome 20S subunit beta 3): biochemical pActivity 8.32
- PSMB4 (proteasome 20S subunit beta 4): biochemical pActivity 8.32
- PSMA4 (proteasome 20S subunit alpha 4): biochemical pActivity 8.32
- PSMB8 (proteasome 20S subunit beta 8): biochemical pActivity 8.32
- PSMA7 (proteasome 20S subunit alpha 7): biochemical pActivity 8.32
- PSMB7 (proteasome 20S subunit beta 7): biochemical pActivity 8.32
- PSMB1 (proteasome 20S subunit beta 1): biochemical pActivity 8.32
- PSMB9 (proteasome 20S subunit beta 9): biochemical pActivity 8.32
- PSMB10 (proteasome 20S subunit beta 10): biochemical pActivity 8.32
- PSMB5 (proteasome 20S subunit beta 5): biochemical pActivity 8.32
- PSMA1 (proteasome 20S subunit alpha 1): biochemical pActivity 8.32
- PSMA5 (proteasome 20S subunit alpha 5): biochemical pActivity 8.32

Compound: PD169452
